GO term: apical constriction
Species: Sus scrofa
Database: Gene Ontology annotations
Description: The actin-mediated process that results in the contraction of the apical end of a polarized columnar epithelial cell.
Identifier: GO:0003383
Parent terms: is a actin-mediated cell contraction; part of epithelial cell morphogenesis
Aspect: biological process
Evidence codes: IEA electronic annotation

Genes annotated directly (2):
- CCDC88C (coiled-coil domain containing 88C): involved in, IEA
- LUZP1 (leucine zipper protein 1): involved in, IEA
